# L-amino acid transmembrane transporter activity

Organism: Arabidopsis thaliana
Source: Gene Ontology annotations
Aspect: molecular function
Evidence codes: IBA biological aspect of ancestor; IEA electronic annotation

Enables the transfer of an L-amino acid from one side of a membrane to the other. L-amino acids are the L-enantiomers of amino acids.

Genes annotated directly (1):
- AT5G40670 (PQ-loop repeat family protein / transmembrane family protein): enables, IEA

Genes annotated directly: enables, IBA (9):
- ANT1 (aromatic and neutral transporter 1)
- AT1G80510 (Transmembrane amino acid transporter family protein)
- AT2G40420 (Transmembrane amino acid transporter family protein)
- AT2G42005 (Transmembrane amino acid transporter family protein)
- AT3G30390 (Transmembrane amino acid transporter family protein)
- AT3G56200 (Transmembrane amino acid transporter family protein)
- AT4G38250 (Transmembrane amino acid transporter family protein)
- AT5G38820 (Transmembrane amino acid transporter family protein)
- AT5G65990 (Transmembrane amino acid transporter family protein)

Further genes annotated to more specific terms (24):
UMAMIT44, PROT1, DiT2.2, MBAC1, LHT1, BAT1, UMAMIT14, CAT5, AAT1, AAP1, AT3G01760, BAC2, CAT8, UMAMIT29, CAT4, DIT2.1, RER1, PROT2, SIAR1, UMAMIT11, BOU, UMAMIT28, ProT3, LCD1

Identifier: GO:0015179
Parent terms: is a amino acid transmembrane transporter activity; is a carboxylic acid transmembrane transporter activity
Child terms with annotated genes: L-ornithine transmembrane transporter activity (5); L-histidine transmembrane transporter activity (5); L-valine transmembrane transporter activity (1); L-glutamate transmembrane transporter activity (8); L-alanine transmembrane transporter activity (3); L-aspartate transmembrane transporter activity (1); L-cystine transmembrane transporter activity (1); L-glutamine transmembrane transporter activity (7); L-lysine transmembrane transporter activity (6); L-proline transmembrane transporter activity (4); L-serine transmembrane transporter activity (1); L-amino acid efflux transmembrane transporter activity (1); L-arginine transmembrane transporter activity (3)
